# Plasmacytoid dendritic cell(pDC), Peritoneal fluid

Organism: Homo sapiens
Source: CellMarker 2.0
Tissue: Peritoneal fluid
Condition: normal

Marker genes (1):
- IL3RA (interleukin 3 receptor subunit alpha): reported as CD123; experiment (PMID 31907005)

Cell Ontology: CL:0000784
Papers: Mass cytometry analysis reveals a distinct immune environment in peritoneal fluid in endometriosis: a characterisation study. BMC medicine 2020 (PMID 31907005)
